Organism: Homo sapiens
Source: Enrichr library Rare Diseases AutoRIF ARCHS4 Predictions
Set type: genes associated with a disease
Resource: https://amp.pharm.mssm.edu/geneshot/

Genes (200):
BAAT GRAMD4 DNM2 GPT HGD F12 ACAA1 SLC22A7 ADH1A MINK1 F11 TMEM63B F13B POR CERS2 ALDH4A1 SERPIND1 OTC TAOK2 INF2 GLYCTK C4BPA ACOT12 CYP2E1 SLC25A47
HSD17B6 SERPINA1 HPN APOH MLXIPL CFHR2 HPR CLUH REPIN1 TAT UPF1 ARG1 PPP1R12C ANAPC2 KIF1C SERPINA4 INTS1 CYP2D6 UGT2B10 G6PC1 ADH4 MTND4P20 CFHR5 ORM1 A1CF
APOC1 INHBC HAO2 MAN2C1 ALDH1L1 BHMT2 AOX1 HAO1 ITIH3 INPPL1 FTCD AKR1C4 FABP1 ASL MFN2 PC DUS1L AGT NEURL4 SELENOP SLC2A2 APOC3 SLC27A2 C9 CYP2C9
ZSWIM8 PAH HPD C8B VTN FGB AFM PCK1 CFB CPT1A NUCB1 GAK ANG RBP4 APOA5 TMT1A ORM2 SERPINF2 PROC ABCB4 MAT1A ADH6 ASGR2 FMO3 SLC38A10
PON1 CYP4A22 PPP6R2 TF NAT2 ECHDC2 ENTPD5 AGXT SERPINC1 CYP4F2 C8A TBC1D9B F7 CYP4A11 HGFAC C3 ESRRA HNF4A MST1 KNG1 TMPRSS6 UGT2B7 UROC1 GYS2 SMG5
CFHR4 ALB PCSK6 H6PD FGA PCK2 LRP5 MGAT4B CPB2 SAA4 AMBP OGDH TPCN1 RP4-608O15.3 NR1H4 LPA RP5-966M1.6 RUSF1 UGT2B4 NR1I2 ANGPTL3 F2 C5 MYO18A ABCG8
SLC22A1 ACSM2A CYP2C18 MAOB ACSM5 CYP8B1 ACSM2B SHMT1 APOC4-APOC2 C4A CYP2C8 HP LDHD PLGLB2 MBL2 C3P1 ITIH4 TST F9 C4B FGL1 APOC2 APCS ABCB11 PRODH2
TDO2 PGLYRP2 CYP2J2 EHHADH PLG SLCO1B1 DPYS TMEM259 APOF ADH1C AKT1 ARHGEF10L GJB1 EPHX1 SEC16B HPX NOP9 UGT1A4 SLC26A1 MOGS ITIH1 PCYT2 TFR2 SLC38A3 AMDHD1

Set: Myopathic carnitine deficiency
